PMC7330112 F5
Homo sapiens, Enrichr library PFOCR Pathways 2023

Study: PMC7330112
Set type: genes read from a pathway figure of a published paper
Resource: https://pfocr.wikipathways.org/

Genes (9):
BLNK SYK BCL2 PLCG2 BTK BCR CD19 LYN MTOR
